Organism: Homo sapiens
Source: Gene Ontology annotations
Aspect: cellular component
Evidence codes: IBA biological aspect of ancestor; IMP mutant phenotype; IPI physical interaction; NAS non-traceable author statement

Genes annotated directly (4):
- BRF1: part of, NAS PMID:8943358; IBA
- TBP (TATA-box binding protein): part of, IPI PMID:28743884
- BDP1: part of, IPI PMID:28743884; IBA
- BRF2: part of, IMP PMID:26638071; IPI PMID:28743884

GO term: transcription factor TFIIIB complex
A transcription factor complex that is involved in regulating transcription from RNA polymerase III (Pol III) promoters. TFIIIB contains the TATA-binding protein (TBP) and two Pol III-specific proteins, B'' and BRF.
Identifier: GO:0000126
Parent terms: is a RNA polymerase III transcription regulator complex
